Gene set: GOBP_PARACELLULAR_TRANSPORT
Species: Homo sapiens
Database: MSigDB 2026.2.Hs, GO biological process
Description: paracellular transport
Exact source: GO:0160184

Members (8):
CLDN16, CLDN4, CLDN17, CLDN8, CLDN15, CLDN10, CLDN2, CLDN19
